Gene set: gonad development (GO:0008406)
Species: Caenorhabditis elegans
Database: WormEnrichr library GO Biological Process AutoRIF
Set type: genes linked to the term through PubMed papers that mention both

Genes (194):
aak-2, abf-2, abi-1, AC3.5, akt-1, alfa-1, ani-1, ani-2, anp-1, apx-1, ari-1.1, arl-8, atg-16.2, blmp-1, C28F5.4, cacn-1, catp-6, cdk-1, ced-1, ced-10, ceh-1, ceh-10, ceh-22, cgh-1, clec-60,
cnc-2, cnnm-5, cpsf-4, crn-6, crn-7, daf-12, daf-16, daf-18, daf-2, daf-7, dbl-1, dhs-16, div-1, dod-24, dpff-1, dre-1, egl-1, egl-43, egl-5, ehn-3, elt-7, emb-9, eva-1, F15E6.3, fbl-1,
fem-1, fem-3, fipp-1, fog-2, fos-1, gei-8, gem-1, gld-1, gld-2, gld-4, glh-1, glp-1, glp-4, gly-12, gly-13, gly-14, gon-1, gon-2, hecd-1, his-24, hlh-25, hlh-29, hpl-1, hpl-2, hsp-1,
htz-1, ina-1, inx-14, inx-21, inx-22, inx-8, inx-9, ipp-5, jun-1, K07C5.2, laf-1, let-2, let-526, lig-4, lin-12, lin-14, lin-17, lin-23, lin-29, lin-35, lin-40, lin-42, lit-1, ltah-1.1, ltah-1.2,
lys-7, mab-3, mab-5, mdt-28, mdt-30, mdt-6, mel-28, mex-3, mig-15, mig-17, mig-18, mig-2, mig-38, mig-39, misc-1, mom-5, mpk-1, mrpl-36, mys-1, mys-2, nck-1, nhr-6, nhr-67, nhr-80, nlp-29,
nmy-1, nmy-2, par-5, pash-1, pat-3, pbrm-1, pbs-3, pbs-6, pdr-1, pha-1, pha-4, pie-1, piga-1, ppk-1, pri-1, pri-2, psa-3, rab-5, rab-7, rac-2, rho-1, rpn-10, rpn-6.1, rpn-7, rpn-9,
rpt-6, rrf-1, sacy-1, sax-3, sepa-1, sip-1, skn-1, sli-1, slt-1, sod-3, spe-5, spe-8, spp-1, spr-1, sup-26, sup-35, sup-37, swm-1, swsn-1, swsn-4, sygl-1, T12G3.6, tcer-1, tiar-1, tln-1,
top-1, try-5, ttx-3, twk-1, ubc-18, unc-5, unc-53, unc-6, unc-71, unc-73, utx-1, vab-1, vab-8, vbh-1, vha-12, vps-41, wee-1.3, Y67D8C.9, Y9C9A.16
